Organism: Homo sapiens
Source: Harmonizome dataset HMDB Metabolites of Enzymes
Set type: metabolite
Association: protein-metabolite associations by manual literature curation
Measurement: association by literature curation

Genes (120):
PLCD4, DGKE, DGKZ, DAGLB, PRKCH, STAC3, DGKG, RACGAP1, PLCZ1, CDC42BPB, DGKQ, LIPC, LIPG, PLCG2, LPL, DGKB, PRKD1, LIPE, PNLIPRP2, RASGRP3, MYO9B, DGKD, MOGAT3, CHN2, ROCK1,
PLPP1, RASGRP4, PLCD1, DGAT2L6, RASSF5, RAPGEF2, SGMS1, PLCD3, VAV1, STAC, UNC13C, AKAP13, VAV3, PRKCD, PLCB4, PITPNM1, AWAT2, PLCB2, PDZD8, PNPLA4, RASGRP1, PLEKHM1, PLEKHM1P1, CDS1, SNTG1,
ARAF, DGKK, PNLIP, ARHGAP45, PLPP3, DGAT1, CHPT1, UNC13B, CDIPT, TRPC6, STAC2, PCYT1A, DGAT2, PRKCB, TNS2, PRKCE, DGKA, PRKD3, RAF1, PLCG1, KSR2, KSR1, GMIP, PLCE1, MOGAT1,
GAL3ST1, DGKI, PLCH2, TRPC3, MOGAT2, PLEKHM3, PNPLA3, PNPLA2, SGMS2, ROCK2, PLCB1, PLCH1, PNLIPRP1, PLPP2, PRKCA, PRKD2, CDC42BPG, MYO9A, CDS2, VAV2, LIPF, TRPC7, RASGRP2, PRKCI, AGK,
CEL, ARHGEF2, DEF8, CIT, ARHGEF28, PLCB3, CHN1, AWAT1, ARHGAP29, PRKCZ, PRKCG, RASSF1, DAGLA, UNC13A, PRKCQ, CDC42BPA, DGKH, PGS1, BRAF, PNLIPRP3

Gene list: DG(20:5(5Z,8Z,11Z,14Z,17Z)/18:3(6Z,9Z,12Z)/0:0)
Link: http://www.hmdb.ca/metabolites/HMDB07568
